XP21279
Homo sapiens, DGIdb

Targets (5):
- DRD1 (dopamine receptor D1): TdgClinicalTrial
- DRD2 (dopamine receptor D2): TdgClinicalTrial
- DRD3 (dopamine receptor D3): TdgClinicalTrial
- DRD4 (dopamine receptor D4): TdgClinicalTrial
- DRD5 (dopamine receptor D5): TdgClinicalTrial
